# TG(18:2(9Z,12Z)/o-18:0/20:2n6)

Organism: Homo sapiens
Source: Harmonizome dataset HMDB Metabolites of Enzymes
Set type: metabolite
Association: protein-metabolite associations by manual literature curation
Measurement: association by literature curation

Genes (34):
- APOA1 (apolipoprotein A1)
- APOA4 (apolipoprotein A4)
- APOA5 (apolipoprotein A5)
- APOB (apolipoprotein B)
- APOC3 (apolipoprotein C3)
- APOE (apolipoprotein E)
- CD36 (CD36 molecule (CD36 blood group))
- CEL (carboxyl ester lipase)
- CES1 (carboxylesterase 1)
- CETP (cholesteryl ester transfer protein)
- CPT1A (carnitine palmitoyltransferase 1A)
- CPT1B (carnitine palmitoyltransferase 1B)
- CPT2 (carnitine palmitoyltransferase 2)
- DGAT1 (diacylglycerol O-acyltransferase 1)
- DGAT2 (diacylglycerol O-acyltransferase 2)
- LIPA (lipase A, lysosomal acid type)
- LIPC (lipase C, hepatic type)
- LIPE (lipase E, hormone sensitive type)
- LIPF (lipase F, gastric type)
- LIPG (lipase G, endothelial type)
- LPL (lipoprotein lipase)
- MGLL (monoglyceride lipase)
- MOGAT1 (monoacylglycerol O-acyltransferase 1)
- MOGAT2 (monoacylglycerol O-acyltransferase 2)
- MOGAT3 (monoacylglycerol O-acyltransferase 3)
- MTTP (microsomal triglyceride transfer protein)
- P4HB (prolyl 4-hydroxylase subunit beta)
- PLB1 (phospholipase B1)
- PNLIP (pancreatic lipase)
- PNLIPRP1 (pancreatic lipase related protein 1)
- PNLIPRP2 (pancreatic lipase related protein 2 (gene/pseudogene))
- PNPLA3 (patatin like domain 3, 1-acylglycerol-3-phosphate O-acyltransferase)
- PNPLA4 (patatin like domain 4, phospholipase and triacylglycerol lipase)
- SLC27A1 (solute carrier family 27 member 1)

Link: http://www.hmdb.ca/metabolites/HMDB52833
